Organism: Mus musculus
Source: Enrichr library MGI Mammalian Phenotype 2017
Set type: genes associated with a phenotype

Genes (86):
- Adora3 (adenosine A3 receptor)
- Apoe (apolipoprotein E)
- Azi2 (5-azacytidine induced gene 2)
- Ccar2 (cell cycle activator and apoptosis regulator 2)
- Ccr1 (C-C motif chemokine receptor 1)
- Ccr6 (C-C motif chemokine receptor 6)
- Cd14 (CD14 antigen)
- Cd19 (CD19 antigen)
- Cd1d1 (CD1d1 antigen)
- Clec4d (C-type lectin domain family 4, member d)
- Clec4n (C-type lectin domain family 4, member n)
- Clic4 (chloride intracellular channel 4)
- Ccr4 (C-C motif chemokine receptor 4)
- Cnpy3 (canopy FGF signaling regulator 3)
- Coro1a (coronin, actin binding protein 1A)
- Cxcl5 (C-X-C motif chemokine ligand 5)
- Cr2 (complement receptor 2)
- Dhx58 (DExH-box helicase 58)
- Lbp (lipopolysaccharide binding protein)
- Fads1 (fatty acid desaturase 1)
- Fastk (Fas-activated serine/threonine kinase)
- Fcer1g (Fc receptor, IgE, high affinity I, gamma polypeptide)
- Ffar2 (free fatty acid receptor 2)
- Gpr65 (G-protein coupled receptor 65)
- HLA-DQB1
- Ido2 (indoleamine 2,3-dioxygenase 2)
- Ifit2 (interferon-induced protein with tetratricopeptide repeats 2)
- Ifnar1 (interferon (alpha and beta) receptor 1)
- Ifnb1 (interferon beta 1, fibroblast)
- Ifngr1 (interferon gamma receptor 1)
- Ikbkg (inhibitor of kappaB kinase gamma)
- Il18 (interleukin 18)
- Il1b (interleukin 1 beta)
- Il1r1 (interleukin 1 receptor, type I)
- Irak2 (interleukin-1 receptor-associated kinase 2)
- Irak4 (interleukin-1 receptor-associated kinase 4)
- Irf5 (interferon regulatory factor 5)
- Itgax (integrin alpha X)
- Klrc1 (killer cell lectin-like receptor subfamily C, member 1)
- Lgmn (legumain)
- Lta (lymphotoxin A)
- Ly96 (lymphocyte antigen 96)
- Map3k8 (mitogen-activated protein kinase kinase kinase 8)
- Mapkapk2 (MAP kinase-activated protein kinase 2)
- Marchf1 (membrane associated ring-CH-type finger 1)
- Mir155 (microRNA 155)
- Mmp7 (matrix metallopeptidase 7)
- Myd88 (myeloid differentiation primary response gene 88)
- Nfatc2 (nuclear factor of activated T cells, cytoplasmic, calcineurin dependent 2)
- Nfkb1 (nuclear factor of kappa light polypeptide gene enhancer in B cells 1, p105)
- Nfkbib (nuclear factor of kappa light polypeptide gene enhancer in B cells inhibitor, beta)
- Nme2 (NME/NM23 nucleoside diphosphate kinase 2)
- Nod1 (nucleotide-binding oligomerization domain containing 1)
- Pde4b (phosphodiesterase 4B, cAMP specific)
- Peli1 (pellino 1)
- Pla2g2d (phospholipase A2, group IID)
- Pla2g4a (phospholipase A2, group IVA (cytosolic, calcium-dependent))
- Plcg2 (phospholipase C, gamma 2)
- Prkce (protein kinase C, epsilon)
- Rasgrf2 (RAS protein-specific guanine nucleotide-releasing factor 2)
- Retnlb (resistin like beta)
- Rhbdf2 (rhomboid 5 homolog 2)
- Sash3 (SAM and SH3 domain containing 3)
- Cd36 (CD36 molecule)
- Sgms1 (sphingomyelin synthase 1)
- Spp1 (secreted phosphoprotein 1)
- Sh3bp2 (SH3-domain binding protein 2)
- Siglec1 (sialic acid binding Ig-like lectin 1, sialoadhesin)
- Slc15a4 (solute carrier family 15, member 4)
- Stim1 (stromal interaction molecule 1)
- Syk (spleen tyrosine kinase)
- Ticam1 (TIR domain containing adaptor molecule 1)
- Ticam2 (TIR domain containing adaptor molecule 2)
- Timd4 (T cell immunoglobulin and mucin domain containing 4)
- Tirap (toll-interleukin 1 receptor (TIR) domain-containing adaptor protein)
- Tlr1 (toll-like receptor 1)
- Tlr3 (toll-like receptor 3)
- Tlr4 (toll-like receptor 4)
- Tlr6 (toll-like receptor 6)
- Tlr7 (toll-like receptor 7)
- Tlr9 (toll-like receptor 9)
- Tnf (tumor necrosis factor)
- Tnfrsf14 (tumor necrosis factor receptor superfamily, member 14 (herpesvirus entry mediator))
- Tollip (toll interacting protein)
- Traf6 (TNF receptor-associated factor 6)
- Vav1 (vav guanine nucleotide exchange factor 1)

Set: MP:0008561 decreased tumor necrosis factor secretion
